Organism: Mus musculus
Source: Mouse Genome Informatics, Mammalian Phenotype annotations of single-gene genotypes

Genes whose perturbation gives this phenotype (25):
- Gpr12 (G-protein coupled receptor 12): Gpr12<tm1Dgen>/Gpr12<tm1Dgen> PMID:16887097
- Serpine1 (serine (or cysteine) peptidase inhibitor, clade E, member 1): Serpine1<tm1Mlg>/Serpine1<tm1Mlg> PMID:14747283
- Pou4f3 (POU domain, class 4, transcription factor 3): Pou4f3<tm1Xia>/Pou4f3<tm1Xia> PMID:9256502
- Prkar2b (protein kinase, cAMP dependent regulatory, type II beta): Prkar2b<tm1Gsm>/Prkar2b<tm1Gsm> PMID:8757131; Prkar2b<tm3Gsm>/Prkar2b<tm3Gsm> PMID:23569242
- Sdc3 (syndecan 3): Sdc3<tm1Rau>/Sdc3<tm1Rau> PMID:15520868
- C3 (complement component 3): C3<tm1Hrc>/C3<tm1Hrc> PMID:10593909
- Hdc (histidine decarboxylase): Hdc<tm1Nagy>/Hdc<tm1Nagy> PMID:12960041
- Mchr1 (melanin-concentrating hormone receptor 1): Mchr1<tm1Dgam>/Mchr1<tm1Dgam> PMID:15130877; Mchr1<tm1Yush>/Mchr1<tm1Yush> PMID:12072376
- Sirt1 (sirtuin 1): Sirt1<tm2.1Mcby>/Sirt1<tm2.1Mcby> PMID:22006156
- Agrp (agouti related neuropeptide): Agrp<tm1Sqn>/Agrp<tm1Sqn> PMID:17097059; Agrp<tm1Mws>/Agrp<tm1Mws> PMID:16330327
- Ppard (peroxisome proliferator activator receptor delta): Ppard<tm1Jps>/Ppard<tm1Jps> PMID:10866668
- Ak1 (adenylate kinase 1): Ak1<tm1Bew>/Ak1<tm1Bew> PMID:11101510
- Ptpn1 (protein tyrosine phosphatase, non-receptor type 1): Ptpn1<tm1Bbk>/Ptpn1<tm1Bbk> PMID:10891488
- Hrh3 (histamine receptor H3): Hrh3<tm1Kot>/Hrh3<tm1Kot> PMID:12488429
- Ankrd26 (ankyrin repeat domain 26): Ankrd26<Gt(XK525)Byg>/Ankrd26<Gt(XK525)Byg> PMID:18162531
- Npy1r (neuropeptide Y receptor Y1): Npy1r<tm1Tped>/Npy1r<tm1Tped> PMID:9623984
- Lepr (leptin receptor): Lepr<tm1Mgmj>/Lepr<tm1Mgmj> PMID:12594516
- Cpe (carboxypeptidase E): Cpe<tm1Yplo>/Cpe<tm1Yplo> PMID:15358678
- Acacb (acetyl-Coenzyme A carboxylase beta): Acacb<tm1Sjw>/Acacb<tm1Sjw> PMID:11283375
- Klb (klotho beta): Klb<tm1.1Akha>/Klb<tm1.1Akha> PMID:23209629
- Npy6r (neuropeptide Y receptor Y6): Npy6r<tm1Hhzg>/Npy6r<tm1Hhzg> PMID:24411939
- Cebpa (CCAAT/enhancer binding protein alpha): Cebpa<tm1Gjd>/Cebpa<tm1Gjd> PMID:7652557
- Socs2 (suppressor of cytokine signaling 2): Socs2<hg>/Socs2<hg> PMID:3957811
- Ghsr (growth hormone secretagogue receptor): Ghsr<tm1Lowl>/Ghsr<tm1Lowl> PMID:16322794
- Hnf4g (hepatocyte nuclear factor 4, gamma): Hnf4g<tm1Dgen>/Hnf4g<tm1Dgen> PMID:16945327

Further genes annotated to more specific terms (270):
Fbn1, Traj18, Mc3r, Lyplal1, Trpc4ap, Adipor2, Hspa12a, Agtr2, Mark4, Nadk2, Robo4, Cacna1b, Apol6, Mc4r, hlb349A, Abcg1, Xaf1, Crtc1, Ahnak, Htr2c, Gpsm1, Lnpep, Slc25a25, Csf2, C1qtnf1,
Gm16364, Ank2, Gdf3, Plin2, Apoc3, Pnrc2, Saa3, Cidec, Maf1, Cckbr, Gfral, Nsun2, Or4m1, Il18, Pnlip, Gpr26, Gpr50, Ppp1r3c, Pde10a, G0s2, Pitx3, C2cd5, Gyg1, Mir378a, Sertad2,
Irx3, Ptpn11, Smim20, Pomc, Inpp5k, Dnajc30, Esr1, Mir10b, Pask, Epm2a, Ccl2, Bscl2, Galp, Snap25, Nlrp3, Ndufa1, Scn4a, Osmr, Fto, Clstn3, Sik2, Vcp, Abhd11, Rad18, Cacna1g,
Acot13, Ncor1, Cyth3, Akap9, Esrra, Rmi1, Or12d17, 2010003K11Rik, Cers6, Atp5if1, Igf2bp2, Col5a3, Sirt3, Acer1, Gpat3, Camkk2, Slc27a5, Tnf, Bcat2, Mtm1, Zfp217, Ddit3, Fmo5, Rcan2, Ceacam2,
Arid5b, Samd4, Crebbp, Itprid2, Prkab2, Bbs12, Lrp6, Rock2, Aida, Creb3, Pon3, Sik3, Sra1, Adgra1, Hadh, Lcn2, Gip, Ncor2, Crtc3, Mpzl3, Mapk13, Prlh, Kdm3a, Impact, Alkal2,
Clock, Mapk8, Nr2c2, Ccdc198, Gt(ROSA)26Sor, Ins2, Nmur2, Ccny, C1ql4, Adam29, Rln3, Prcp, Fabp2, Dip2a, Cartpt, Tbc1d4, Scg3, Akr1b7, Tyk2, Letmd1, Dusp1, Abhd6, Cav1, Neu2, Gpr101,
Lncenc1, Gpr21, Alkbh7, Ccdc7a, Ppara, C1qtnf2, Tlr5, Tmem18, Adipor1, Fabp5, Fndc5, Oma1, Tlr2, Plin1, Kmt2d, Slc25a24, Zbtb22, Kcnj11, Mirc54, Opn3, Npy5r, Adig, Ranbp2, Npffr2, Dgat1,
Npy2r, Lrrc8c, Adra1b, Slc30a8, Ffar4, Bmal1, Mfsd2a, Pnliprp1, Serpina3c, Lgals12, Hilpda, Tbc1d1, Arhgef11, Lrp3, Trpv1, Lipe, Acot11, seb, Mogat2, Tafa1, Gdf15, Otp, Sim1, Ccdc92, Scd1,
Ppargc1a, Pik3c2g, Gcgr, Col1a1, Mmp19, Cnpy2, Npbwr1, Lta, Leap2, Adipoq, Pcsk1, Arv1, Trp53inp1, Mark3, Lclat1, Noct, Foxo1, Ucp1, Tmem126b, Plin3, Ncoa3, Slc13a5, Sgms2, Inppl1, Lep,
Cbl, Cyp4x1, Snord116, Mboat4, Becn2, Akt1, Socs3, Kcna3, Tchp, Adcy3, Ctf1, Rapgef3, Mark2, Ccar2, Ahsg, Cnr1, Prdx5, Gatm, Trim72, Eprs1, Pparg, Npc1l1, Foxs1, Cnot6l, hlb52,
Slc38a10, Crbn, Cnot3, Bco1, Fhip2b, Aebp1, Ptgs2, Nucks1, Dcaf11, Nr1h4, Slurp1, Ppp1r3g, Ces1g, Akt2, Plaat3, Sln, Prkab1, Chchd4, Wdr13, Hmga2

Phenotype: abnormal energy expenditure
utilization of calories that differs from normal
Identifier: MP:0005450
Synonyms: abnormal energy efficiency; abnormal energy metabolism
Parent terms: is a abnormal energy homeostasis
Child terms with annotated genes: increased energy expenditure (190); decreased energy expenditure (108)
